# regulation of retrograde transport, endosome to Golgi

Organism: Canis lupus familiaris
Source: Gene Ontology annotations
Aspect: biological process
Evidence codes: IEA electronic annotation

Any process that modulates the frequency, rate or extent of retrograde transport, endosome to Golgi.

Genes annotated directly (1):
- LRRK2 (leucine rich repeat kinase 2): involved in, IEA

Further genes annotated to more specific terms (1):
- EIPR1 (EARP complex and GARP complex interacting protein 1)

Identifier: GO:1905279
Synonyms: regulation of retrograde (endosome to Golgi) transport
Parent terms: is a regulation of intracellular transport; is a regulation of vesicle-mediated transport
Regulates: regulates retrograde transport, endosome to Golgi
Child terms with annotated genes: positive regulation of retrograde transport, endosome to Golgi (1)
